GO term: renal D-glucose absorption
Species: Macaca mulatta
Database: Gene Ontology annotations
Description: A renal system process in which D-glucose is taken up from the collecting ducts and proximal and distal loops of the nephron. In non-mammalian species, absorption may occur in related structures.
Identifier: GO:0035623
Synonyms: glucose reabsorption; nephron glucose absorption; renal glucose absorption
Parent terms: is a renal absorption; is a D-glucose transmembrane transport
Aspect: biological process
Evidence codes: IBA biological aspect of ancestor; IEA electronic annotation

Genes annotated directly (4):
- HNF1A (HNF1 homeobox A): involved in, IEA
- SLC5A2 (solute carrier family 5 member 2): involved in, IBA; IEA
- SLC5A4 (solute carrier family 5 member 4): involved in, IBA
- SLC5A1 (solute carrier family 5 member 1): involved in, IBA
